Organism: Dictyostelium discoideum
Source: Gene Ontology annotations
Aspect: molecular function
Evidence codes: IBA biological aspect of ancestor; IEA electronic annotation; ISS sequence or structural similarity

Genes annotated directly (2):
- smt1 (hypothetical protein): enables, IEA; ISS; IBA
- DDB_G0275359 (hypothetical protein): enables, IBA

GO term: sterol 24-C-methyltransferase activity
Catalysis of the reaction: S-adenosyl-L-methionine + zymosterol = fecosterol + H+ + S-adenosyl-L-homocysteine.
Identifier: GO:0003838
Synonyms: delta(24)-sterol C-methyltransferase activity; sterol 24C methyltransferase activity
Parent terms: is a C-methyltransferase activity; is a S-adenosylmethionine-dependent methyltransferase activity
